GO0030314 junctional membrane complex
Mus musculus, miEAA, miRWalk GO mature

microRNAs (2):
mmu-miR-34b-5p, mmu-miR-223-3p
